congenital disorder of glycosylation Ix
Xenopus tropicalis, Alliance of Genome Resources disease annotations

A congenital disorder of glycosylation I that is characterized by intrauterine growth retardation, microcephaly, failure to thrive, developmental delay, intellectual disability, hypotonia, seizures, optic nerve atrophy and respiratory difficulties and has material basis in homozygous mutation in the STT3B gene on chromosome 3p23.

Identifier: DOID:0080573
Synonyms: CDG1X; CDG Ix; CDGIx; congenital disorder of glycosylation 1x; congenital disorder of glycosylation type 1X; congenital disorder of glycosylation, type Ix
Parent terms: is a congenital disorder of glycosylation type I; is a autosomal recessive disease; is a thrombocytopenia
Evidence codes: IEA electronic annotation

Associated genes (1):
- stt3b (STT3B, catalytic subunit of the oligosaccharyltransferase complex): implicated via orthology, IEA based on STT3B (Hsa)
